# Kallmann Syndrome 1

Organism: Homo sapiens
Source: Enrichr library DisGeNET
Set type: genes associated with a disease
Resource: https://www.disgenet.org

Genes (10):
ICAM1, PROKR2, FGF8, FGFR1, CHD7, MS4A1, ANOS1, EZR, KRT20, PROK2
